t58-heart_female_4w
Rattus norvegicus (genes given as human orthologs), Harmonizome dataset MoTrPAC Rat Endurance Exercise Training

rat tissue sample identified by [tissue]_[sex]_[age in weeks] (Molecular Transducers of Physical Activity Consortium)

Set type: tissue sample
Association: gene-tissue sample association by differential expression of gene across tissue samples
Measurement: gene expression by RNA-seq

High expression (8):
- CELF5 (CUGBP Elav-like family member 5)
- PIK3R1 (phosphoinositide-3-kinase regulatory subunit 1)
- BRD7 (bromodomain containing 7)
- SUPT20H (SPT20 homolog, SAGA complex component)
- WBP4 (WW domain binding protein 4)
- FADD (Fas associated via death domain)
- SLC35G1 (solute carrier family 35 member G1)
- NUAK1 (NUAK family kinase 1)

Low expression (44):
ANGPTL4, PLIN1, CRACR2B, CALML3, CIDEC, FAM124B, ADIPOQ, CNN1, GPR158, RHPN1, KLHL29, STON2, FAIM, SLC24A4, LEP, ITGA8, NPY1R, TAGLN, NPY, PRKG1, IGFBP2, PI15, RHD, CCN3, EPHB1,
CCDC106, SVEP1, GDF10, ZDHHC6, KCNMA1, GGT5, PTCH2, FOXD2, SCUBE3, SUSD5, HEPACAM, ACTA2, CDH1, EPB42, CSPG5, MTMR7, UCP3, ABCG4, KCNMB1
